# interleukin-2 receptor binding

Organism: Macaca mulatta
Source: Gene Ontology annotations
Aspect: molecular function
Evidence codes: IBA biological aspect of ancestor; IEA electronic annotation

Binding to an interleukin-2 receptor.

Genes annotated directly (4):
- ECM1 (extracellular matrix protein 1): enables, IEA
- GATA3 (GATA binding protein 3): enables, IEA
- IL2 (interleukin 2): enables, IBA; IEA
- IL21 (interleukin 21): enables, IEA

Identifier: GO:0005134
Parent terms: is a cytokine receptor binding; is a growth factor receptor binding
